# SHP77

Organism: Homo sapiens
Source: Harmonizome dataset CCLE Cell Line Gene Expression Profiles
Set type: cell line
Association: gene-cell line associations by differential expression of gene across cell lines
Measurement: gene expression by microarray

High expression (552):
SPATA22 GRIK1 RIT2 LOC100268168 BANP GNL3L CIBAR1-DT TRPV3 CHRM5 HYDIN APOBEC2 PPDPFL LINC00473 TMEM255B PHF8 PSME4 LOC400655 ZMAT4 TRO NLRP5 LOC253044 TRMT6 FGD1 CHST8 MCF2L-AS1
LOC100506827 CALY CPA5 ASB15 COL22A1 VCF2 THAP4 HSD17B10 PEPD RAP2A KRABD1-AS1 PRPF8 OR10C1 FGL1 HUWE1 NOL10 DDC HMGB3P1 ZNF26 HMGB3 RNFT2 CSNK1A1P1 GP2 GABRR1 LOC100506851
TSR2 SERTM1 PCSK1 NAXE ARL6 SLC7A2 GPS2 DLL3 ALG9 DARS2 RIBC1 GNG4 MMP26 CA5A FAM120C PWAR5 TPH2 OR51E2 FLNB-AS1 CLDN5 TSPYL2 ZSWIM7 NPM2 PLCB1 DCAF13
TSPYL5 ECEL1 BSND FAM32A IMPA1 PRPH2 COPS3 LCMT1 AGT SPIN3 EXTL3 DIS3L FITM1 ZFP42 CALCA PCSK2 CYLC2 BAALC-AS2 LRRTM2 IPO8 SV2B UGT3A1 SLC25A46 NALF1 KIR2DL3
FGF14 AP1M1 CNKSR3 SYT4 NCOR1 TRPM6 DIP2C-AS1 LOC284648 LRRC75A SNAP25 CNOT7 GLOD4 MAGEB2 FAM174A TAS1R1 FAM167A KCNE4 DNAAF4 NOVA1 ASCL1 HSPB9 AARSD1 CIROZ KIF9 KLHL41
MAK16 KCNK10 CHFR LOC100128840 C2CD4A CGA PEMT TFAP2D MED9 TRAPPC9 LOC151121 RANGRF HSBP1 LOC284933 KCND2 PSMB6 FARS2 DNAAF5 KHDRBS2 MIR497HG EIF3I PTPRT PON1 AGXT SPTB
NWD2 CACNA1D TRPA1 CCDC88A LOC100130700 GDAP1 LOC100505711 GRP MLIP WFDC9 LOC100506974 CBLN2 RNASEH1 PCDHB11 INA DYNLT2 ARB2A OR51M1 MDGA2 OR51E1 NUP155 XRN2 CPLX2 CRNKL1 ASIC2
SSMEM1 APBA1 SAMD3 FBXO25 RAB2A NIPSNAP2 PDK4 MICAL2 VPS16 TUSC3 APEX2 LOC100294362 VAC14 LOC643201 CALCB HSDL1 SMAD9 MSH2 MED27 RET WDR25 PHKG1 MRM2 WNK3 SCG2
CPE SLITRK1 HHATL DTNA VPS45 FAM47C NEDD8 UBE2QL1 OXCT1 POLR2B PNPT1 USP22 CHAC2 HES6 CABP7 PTPRN MED10 CPSF3 SNHG14 CD99L2 VGF SMG6 PAICS ARMH4 CCAR2
TRIB2 RPAIN ERC2-IT1 CSTPP1 ODAD3 SRL ALPK3 SMC1A SCN7A MEGF11 KIR2DL4 CNTNAP5 KLHDC3 TTC19 SSR2 SUDS3 AP3B2 LYSMD1 PRKG2 NPPA ITPA HOXD9 LHFPL5 KCNA2 NNT
TNRC6C CACNA2D1 BTBD3 ALLC PDE4DIP FAM186A RPH3AL ZNF503-AS1 TRPC5 IL12B TSR1 MTMR7 GPR52 SKAP1 MRM3 PRMT8 TLL2 MDS2 LIFR C5orf22 CABP4 GPR173 LOC400548 DDX1 PCDHB8
CXCL13 TUFM C20orf203 PLEKHH2 SYT13 MTTP ANGPT2 SCGN UBXN2B MAPK8IP2 SERPINI1 CRYBA2 HMHB1 CRYBG3 RASD1 MAGEA8 GPR75 CDK5R2 SMYD3 MGA CFAP95 NYAP2 CA6 GTSF1 SRPK3
CFAP36 TXNDC17 C10orf88 AK9 ZSCAN22 FLJ39080 GABBR2 SLC7A14 ELAVL2 ANKAR GPC5 JAM3 ADCYAP1 SPATA17 CENPBD1P PGAM2 SLC36A4 RAB3C RPS21 PTPN11 ZNF235 POLR3D KIF1A MAGEA10 SEMA6D
COX10 ATP4B PITPNM2 CFAP298 SOX11 ZSWIM5 WDR48 LOC285692 SGSM1 PIRT ZNF287 CHD7 MTUS1 PPP1R3B EIF2B1 C22orf23 RUNDC3A GINS2 ADARB2 SLC25A44 GPATCH4 SNCAIP TBX18 GNG3 ZSCAN31
KRT82 FBXL17 TSPAN11 TRIM36 TTC33 SRP54 PPARGC1A KDM5C CDH7 FAM135B NDUFAF5 MAP6D1 ATP6V1A LINC00588 ERICH5 SPRING1 DHRS4-AS1 SERGEF HOXB5 GSR KLC1 NOC2L ZKSCAN2 JAZF1 ERLEC1
PHYHD1 NAXD GABARAPL2 HSPBP1 NUDT14 LOC100128239 DGKB MYBBP1A MAP1A IDH2 OBSL1 NABP2 CENPV GABRG2 BIRC5 DANCR SCFD2 NEFM DOK6 LOC283194 MICOS10 RRP12 MTNR1A AGBL5 NTS
RUNX1T1 KCNB2 METTL3 ILF2 DDX19A NCALD PELI2 INPP5K C1QBP CHN2 POLR2K MVB12B CHGB MAD1L1 PEX5L ETNPPL LOC100505478 MARCHF11 CEP162 KCNK3 MRPL48 MPL DCLK1 MYLK3 TRIP4
RNF187 TENM1 DMPK NCKAP5 FSD1L CLDN10 VCF1 MTUS2 GON4L POU6F2 TRPV1 GLRA2 MORN4 PCCA TMIGD2 KRABD2 OR2M4 COMMD9 LOC100129617 DYNLT1 TRIM67 YWHAE NLN HMGCLL1 SLC35A4
RALYL CHLSN TMEM145 CALHM4 LOC145837 TERF1 SEZ6L2 ADAT1 KIAA0087 NFKBIB MAK DIPK2B LILRP2 SPG7 ARHGAP19-SLIT1 NKAIN2 POLR3C YRDC PPP4R3C PRPF6 JAKMIP2 IGSF21 RPTOR PRELID3B DHH
NDST4 LRRC10B PRKDC MRPS26 SSX1 ABAT EXOC2 SCG3 EXOSC6 KLK15 IDH3B KCNK9 PCMTD2 CPB1 ACRV1 CA14 DNAJC3 TEX14 SLC35F4 RMST SNTG1 C16orf89 NKX2-1 PFDN6 SP4
FAAH2 OTUD7A KIDINS220 EPHA4 RAB39A ATP6V1G2 CHRNA9 GLRA3 GEMIN2 GAREM1 AMBN PCBP3 WDR35 HSPA9 SMOC1 CNTNAP4 ZCCHC2 ZXDB EXOC1 SLIT1 PLA2G12B LIG4 DIABLO LPAL2 CCDC181
EPHA6 IP6K3 WDR46 IQUB ZIC4 RNASE11 EIF3B SPATA6 SLITRK6 LOC100506858 KCNAB3 CHGA ERC2 GPRIN1 EXOC5 PIMREG DNAAF3 TDRP MTMR9 PCDHB18P PEG10 PJA2 AACS ZC3H7A PRL
VPS53 GABRR2

Low expression (280):
RPUSD3 COMT NRBF2 RBBP6 HERC4 NDST2 TNRC6A LOC100506446 DLG1 UBAP1 HSPA13 TNIP2 RPL35A ZDHHC5 PATL1 TEAD3 TPRA1 CRYBA1 TMEM221 AP2A2 UBXN4 MARCHF7 GTF2H1 ROBO3 SH3YL1
ADIPOR2 PHC3 MLNR TSSC4 PLA2G4C MED19 PDK2 GORASP2 EPHB4 UBC ACAP2 WDR53 ANAPC16 SEC24B ZFAND2B PARP12 COG7 TNNT3 C21orf91 KRT3 FBXL5 ZNF341 GATD1 ZNFX1 USP25
HMGA1P4 OCIAD1 COPB1 TMEM128 MRPL17 RAB3GAP1 TMEM187 VPS26A AVEN TANK NCOA4 AEBP2 CT62 BTBD10 FLNC ULBP1 C3orf85 TRIOBP GRHPR GSTO1 TALDO1 PIGX HBP1 LCN1 SMG1
SUCLG2 SLC25A43 METTL5 TBC1D9B ANAPC10 FAM193A RAD52 METTL15 RBM46 ATL3 DEAF1 METTL14 WNK1 ALG1 C2CD5 CDNF RNF4 ABCA11P STK11 ZNF217 STAM2 ZFYVE21 ABCC1 NSD1 ERCC6
C1orf53 NMI SERPINB6 TMEM9B CLTA HAND2 LDLRAP1 GAK PHOX2A SLAIN2 ZFP91 ZNF320 WAPL RNF141 CELA2B POU5F1P3 MAP7D3 PHF20 RELL1 WDSUB1 PRIMPOL ATP13A3 RGS10 DNAJB12 SEPSECS
FBXW4 LY6E CAPS MZB1 OSER1 SPOPL STK38 SLC75A1 MGAM PRAM1 UBAP2 PALB2 CCL20 S100A1 BTG3 MICB CDRT15L2 C14orf39 FABP2 OMP RRP8 MMADHC VWCE TNFRSF10B PRPF40A
RNPEPL1 ERMAP ELOVL1 BTAF1 PFKFB3 METTL8 ZNF335 ANKRD30BL TRBV25-1 GMEB1 ACSL3 BRI3 FRYL OTUD4 ASMTL NTN1 PGBD3 XYLT2 RIPK2 QTMAN SP3 UBR3 KCND1 ADD1 FAM107B
C7orf57 TUT7 NDE1 GCNA LIM2 SSC5D OSBPL3 ZNF721 MOB2 PGRMC2 ERMARD SYPL1 TMEM41B MORN1 AGPAT2 RHPN2 KCTD1 ZBED5 ATG5 UBE2R2 HEMK2 TNKS2 TEAD4 LIAS PRLH
B3GALT5 SLX9 UBE2K TRAPPC11 MYNN PSMA1 SLC25A12 HLA-E TRAF3IP3 RHBDF2 PIGQ TULP3 HAUS3 MARCHF5 LATS2 AK3 BET1L UBE2E2 DHRS12 GJA3 IL11 C2orf72 TADA2B MAPK4 MICA
CDCA3 OLIG3 RAB9A HPS5 MOB3A IPO7 TMEM175 C8orf58 CCS APOLD1 TMBIM4 YIPF4 NFE2L2 GGA2 FTCDNL1 SLC35B3 LAMP2 SDHAF4 USP47 PIGO TARBP2 FANCB ANXA11 CIC TPTE2P6
GNE ACTR1B MARCHF8 MC2R POLR2L NRIP1 FGFR3 CYB561A3 CD81 KPNA4 TSPAN14 SMIM29 GP5 EFNA4 C19orf81 SENP5 ASCC1 RNH1 PPP1R37 BCAS1 GK5 PLIN3 ZNF814 RRAS2 ZCCHC9
TMEM132B NOP14 TMEM39A TESK1 LGALS3
